Organism: Homo sapiens
Source: MSigDB 2026.2.Hs, GO molecular function

Members (5):
- CRH (corticotropin releasing hormone)
- GNAO1 (G protein subunit alpha o1)
- UCN (urocortin)
- UCN2 (urocortin 2)
- UCN3 (urocortin 3)

Set: GOMF_CORTICOTROPIN_RELEASING_HORMONE_RECEPTOR_BINDING
corticotropin-releasing hormone receptor binding
Exact source: GO:0051429
